LARP4
Homo sapiens, Enrichr library Enrichr Submissions TF-Gene Coocurrence

Set type: genes that most often occur with a transcription factor in gene lists submitted by users
Resource: http://amp.pharm.mssm.edu/Enrichr

Genes (299):
SMARCA5 SRSF3 MATR3 CPEB4 PPP1R12A PPP6R3 NIPBL PURB ANKRD17 HNRNPH1 OSBPL8 EEF2 MTHFD1 SLC12A2 GNL3 ETNK1 CAND1 RBM39 PIGU STAG2 MAT2A MBNL2 TPR PRPF40A JMJD1C
MYBBP1A MED13 TOP2B EIF2S2 CNOT1 HSPA4 G3BP2 NASP PNN ABCE1 ADD3 HOOK2 GTPBP4 SRSF6 HNRNPC CCT3 YBX3 LRPPRC FCHO2 NAP1L1 TNPO1 TMED5 PTGES3 LARP4B SMCHD1
BHLHE40 HSPH1 PTPN12 CDV3 LDHA PABPC1 EPRS1 API5 TCP1 HNRNPA3 EIF3A BRWD1 DDX21 DDX17 HNRNPF AFF4 DDX3X HSPA5 ACTR2 CELF1 IGF2BP3 ATP2A2 FNDC3B STIP1 GSPT1
SMC3 KPNA2 XRN2 CDK6 EIF5 SLC4A7 CDK1 SLC38A2 RRM2 POLR1B PUM1 SMC2 ARF4 PRNP SMARCC1 NUCKS1 EIF4G2 PTBP1 ZFR WNK1 YBX1 ESF1 SRSF10 PRKDC BIRC6
DEK HNRNPK SRSF1 WDR43 PRDX1 PDPK1 ERBIN HNRNPAB RAD23B NOLC1 HSPA8 SLC38A1 KPNB1 RRP15 HSP90AB1 CAPRIN1 TARDBP MCM3 PCBP2 ZNF148 CCT6A PSAT1 PRRC2C FXR1 USP10
MAP1B BAZ1A DDX6 PXDN USP9X TOP1 MGA AZIN1 QSER1 MBNL1 KTN1 DHX9 PUM2 IARS1 CSE1L HSPA9 LMNB1 BCLAF1 CTDSP2 HNRNPU EEA1 DST TOP2A ARHGAP5 ETF1
TRIP12 EIF4B SRSF7 GPI SPTBN1 HNRNPM PRP4K HNRNPA2B1 AURKB CCT2 NCOA3 HNRNPA1 NAA50 RDX PAPOLA ZNF638 YWHAZ FAR1 DNTTIP2 ATP2B1 NUCLEOLIN DKC1 TAOK1 HSP90B1 RICTOR
ATAD2 SRSF2 NOP2 KIF5B HSP90AA1 G3BP1 CD2AP SERBP1 MACF1 SLC16A1 XPO1 MRPS7 CHD1 XPOT FAM120A SYNCRIP EIF5B EIF1 CPSF6 DDX5 IVNS1ABP TMPO MTHFD2 PDS5A UBR5
IPO7 CLIC4 PCM1 PPP1CB NAMPT OTUD4 CHORDC1 SMG1 SSB CACYBP NUFIP2 DDR2 LARP1 RSL1D1 MTDH NUP153 CANX CCT8 ILF3 CHD9 WAPL ATP13A3 CBX5 LUC7L3 PPIG
ATRX SCAF11 CELSR1 ACSL4 FLNB NPM1 SRPK1 ROCK2 PAICS NOP58 MKLN1 RBM25 SF3B1 THRAP3 SUZ12 RTN4 MKI67 EIF3B TRAF3 IPO5 RIF1 GLS EIF2S1 HNRNPD TRA2B
DNAJA1 SFPQ TFRC CNBP SRCAP MRPS12 YTHDF3 LRIG1 PTP4A1 ASCC3 HEATR1 EGR1 NAA15 PA2G4 PICALM PARP1 CSDE1 LPP AHCTF1 U2SURP NOP56 SPAG9 POLR1G EIF4G1 HOOK1
FUBP1 DNM1L SLTM SET XRN1 RAN CLTC CISD2 LIMA1 USP15 AHNAK BZW1 SMC4 HECTD1 ZC3HAV1 PHIP PKM PTBP3 PITRM1 DHX15 RANBP2 ZC3H15 POPDC1 HSPD1
